Organism: Escherichia coli K-12 MG1655
Source: iModulonDB, dataset precise1k
Method: independent component analysis of an RNA expression compendium
Expression variance explained: 0.26%

Member genes:
- yaaX (b0005): DUF2502 domain-containing protein YaaX [Function unknown]
- mltD (b0211): membrane-bound lytic murein transglycosylase D [Cell wall/membrane/envelope biogenesis]
- yajI (b0412): putative lipoprotein YajI [Cell wall/membrane/envelope biogenesis]
- opgC (b1047): protein required for succinyl modification of osmoregulated periplasmic glucans [Lipid transport and metabolism]
- yceB (b1063): putative lipid-binding lipoprotein YceB [Function unknown]
- bhsA (b1112): DUF1471 domain-containing multiple stress resistance outer membrane protein BhsA [Cell wall/membrane/envelope biogenesis]
- ycfT (b1115): inner membrane protein YcfT [Function unknown]
- ydcF (b1414): DUF218 domain-containing protein YdcF [Function unknown]
- bdm (b1481): biofilm-dependent modulation protein [Function unknown]
- chbR (b1735): DNA-binding transcriptional dual regulator ChbR [Transcription]
- ynjI (b1762): DUF1266 domain-containing protein YnjI [Function unknown]
- rcsA (b1951): DNA-binding transcriptional activator RcsA [Transcription]
- yodB (b1974): putative cytochrome [Energy production and conversion]
- wzzB (b2027): regulator of length of O-antigen component of lipopolysaccharide chains [Cell wall/membrane/envelope biogenesis]
- gnd (b2029): 6-phosphogluconate dehydrogenase, decarboxylating [Nucleotide transport and metabolism]
- galF (b2042): UTP:glucose-1-phosphate uridylyltransferase, low activity [Cell wall/membrane/envelope biogenesis]
- yegS (b2086): lipid kinase [Nucleotide transport and metabolism]
- dedA (b2317): DedA family protein DedA [Function unknown]
- epmC (b2326): EF-P-Lys34 hydroxylase [Function unknown]
- yfdC (b2347): inner membrane protein YfdC [Inorganic ion transport and metabolism]
- ptsH (b2415): phosphocarrier protein HPr [Carbohydrate transport and metabolism]
- ptsI (b2416): PTS enzyme I [Carbohydrate transport and metabolism]
- crr (b2417): Enzyme IIA(Glc) [Carbohydrate transport and metabolism]
- iap (b2753): alkaline phosphatase isozyme conversion protein [Function unknown]
- ygfI (b2921): putative LysR-type DNA-binding transcriptional regulator YgfI [Transcription]
- yggE (b2922): uncharacterized protein YggE [Function unknown]
- mlaB (b3191): intermembrane phospholipid transport system protein MlaB [Function unknown]
- mlaC (b3192): intermembrane phospholipid transport system - periplasmic binding protein [Secondary metabolites biosynthesis, transport, and catabolism]
- degQ (b3234): periplasmic serine endoprotease [Cell wall/membrane/envelope biogenesis]
- fkpA (b3347): peptidyl-prolyl cis-trans isomerase FkpA [Post-translational modification, protein turnover,and chaperones]
- crp (b3357): DNA-binding transcriptional dual regulator CRP [Transcription]
- uhpT (b3666): hexose-6-phosphate:phosphate antiporter [Inorganic ion transport and metabolism]
- treR (b4241): DNA-binding transcriptional repressor TreR [Transcription]
- iraD (b4326): anti-adaptor protein IraD, inhibitor of sigma(S) proteolysis [Function unknown]
- ymiA (b4522): uncharacterized protein YmiA
- yciX (b4523): uncharacterized protein YciX
- yobH (b4536): protein YobH [Function unknown]

iModulon: pts ALE iModulon
Function: ptsHIcrr KO and associated adaptive regulatory changes
Category: Uncharacterized
